Organism: Rattus norvegicus
Source: Gene Ontology annotations
Aspect: molecular function
Evidence codes: IBA biological aspect of ancestor; IEA electronic annotation; ISO sequence orthology; ISS sequence or structural similarity

Genes annotated directly (1):
- Nudt18 (nudix hydrolase 18): enables, ISS; IBA; IEA; ISO

GO term: 8-oxo-GDP phosphatase activity
Catalysis of the reaction 8-oxo-GDP + H2O = 8-oxo-GMP + phosphate.
Identifier: GO:0044716
Parent terms: is a nucleoside diphosphate phosphatase activity
